microRNA set: WHAMM
Species: Homo sapiens
Database: miEAA, NPInter mature

microRNAs (1):
- hsa-miR-142-3p
